Organism: Homo sapiens
Source: Harmonizome dataset TISSUES Experimental Tissue Protein Expression Evidence Scores
Set type: tissue
Association: protein-tissue associations by integrating evidence from experimental studies
Measurement: association by data aggregation

Genes (109):
- TMSB4XP8 (TMSB4X pseudogene 8)
- TMSB4X (thymosin beta 4 X-linked)
- SERPINE2 (serpin family E member 2)
- RTN4 (reticulon 4)
- PGAM4 (phosphoglycerate mutase family member 4)
- PTX3 (pentraxin 3)
- RPL39 (ribosomal protein L39)
- RPS15A (ribosomal protein S15a)
- NPM1 (nucleophosmin 1)
- RPL41 (ribosomal protein L41)
- LDHA (lactate dehydrogenase A)
- RPL36A (ribosomal protein L36a)
- EEF2 (eukaryotic translation elongation factor 2)
- SERPINE1 (serpin family E member 1)
- CCL2 (C-C motif chemokine ligand 2)
- RPL34 (ribosomal protein L34)
- RPL32 (ribosomal protein L32)
- RPL30 (ribosomal protein L30)
- POSTN (periostin)
- TGFBI (transforming growth factor beta induced)
- RPL27A (ribosomal protein L27a)
- PGAM1 (phosphoglycerate mutase 1)
- EML6 (EMAP like 6)
- RPLP1 (ribosomal protein lateral stalk subunit P1)
- RPLP0 (ribosomal protein lateral stalk subunit P0)
- NUP210L (nucleoporin 210 like)
- CCN2 (cellular communication network factor 2)
- RPS13 (ribosomal protein S13)
- RPS11 (ribosomal protein S11)
- RPS16 (ribosomal protein S16)
- HSPA8 (heat shock protein family A (Hsp70) member 8)
- RPS7 (ribosomal protein S7)
- RPS6 (ribosomal protein S6)
- RPS5 (ribosomal protein S5)
- RPS9 (ribosomal protein S9)
- RPS8 (ribosomal protein S8)
- RPL28 (ribosomal protein L28)
- RPL24 (ribosomal protein L24)
- RPL27 (ribosomal protein L27)
- RPL23 (ribosomal protein L23)
- COL3A1 (collagen type III alpha 1 chain)
- HSPA5 (heat shock protein family A (Hsp70) member 5)
- RPS27A (ribosomal protein S27a)
- RPS15 (ribosomal protein S15)
- RPS19 (ribosomal protein S19)
- RPS18 (ribosomal protein S18)
- SNX22 (sorting nexin 22)
- VIM (vimentin)
- COL1A1 (collagen type I alpha 1 chain)
- RPS26P6 (ribosomal protein S26 pseudogene 6)
- RPL17 (ribosomal protein L17)
- RPL11 (ribosomal protein L11)
- PLEKHA7 (pleckstrin homology domain containing A7)
- SRPX (sushi repeat containing protein X-linked)
- TPT1 (tumor protein, translationally-controlled 1)
- CALM2 (calmodulin 2)
- RPS28 (ribosomal protein S28)
- RPS29 (ribosomal protein S29)
- SNX32 (sorting nexin 32)
- CKAP4 (cytoskeleton associated protein 4)
- OAZ1 (ornithine decarboxylase antizyme 1)
- RPL8 (ribosomal protein L8)
- RPL9 (ribosomal protein L9)
- RPL6 (ribosomal protein L6)
- RPL4 (ribosomal protein L4)
- RPL5 (ribosomal protein L5)
- RACK1 (receptor for activated C kinase 1)
- RPS23 (ribosomal protein S23)
- RPS25 (ribosomal protein S25)
- RPS24 (ribosomal protein S24)
- ENO1 (enolase 1)
- RPL17P9 (ribosomal protein L17 pseudogene 9)
- RPL18A (ribosomal protein L18a)
- MGP (matrix Gla protein)
- TIMP1 (TIMP metallopeptidase inhibitor 1)
- TUBA1A (tubulin alpha 1a)
- YBX1 (Y-box binding protein 1)
- UBA52 (ubiquitin A-52 residue ribosomal protein fusion product 1)
- COL1A2 (collagen type I alpha 2 chain)
- RPL37A (ribosomal protein L37a)
- RPS26 (ribosomal protein S26)
- FTH1 (ferritin heavy chain 1)
- S100A11 (S100 calcium binding protein A11)
- RHOA (ras homolog family member A)
- RBFOX2 (RNA binding fox-1 homolog 2)
- RPL37 (ribosomal protein L37)
- P4HB (prolyl 4-hydroxylase subunit beta)
- MYL6 (myosin light chain 6)
- LGALS1 (galectin 1)
- FN1 (fibronectin 1)
- EIF1 (eukaryotic translation initiation factor 1)
- RPS3A (ribosomal protein S3A)
- KIF23 (kinesin family member 23)
- CD63 (CD63 molecule)
- SPARC (secreted protein acidic and cysteine rich)
- EFEMP1 (EGF-like fibulin extracellular matrix protein 1)
- ANXA5 (annexin A5)
- S100A10 (S100 calcium binding protein A10)
- B2M (beta-2-microglobulin)
- IGFBP7 (insulin like growth factor binding protein 7)
- H2AZ1 (H2A.Z variant histone 1)
- TMSB10 (thymosin beta 10)
- MYL12A (myosin light chain 12A)
- MMP1 (matrix metallopeptidase 1)
- FSTL1 (follistatin like 1)
- UBB (ubiquitin B)
- UBC (ubiquitin C)
- ANXA1 (annexin A1)
- MYL6B (myosin light chain 6B)

Set: stem
The main trunk of a plant; specifically: a primary plant axis that develops buds and shoots instead of roots. (BRENDA Tissue and Enzyme Source Ontology, BTO_0001300)
